Pathway: Betahistine H1-Antihistamine Action
Species: Mus musculus
Database: PathWhiz, Enrichment Map gene sets
Identifier: PW061694
Note: members projected from human orthologs

Genes (8):
- Gnaq (guanine nucleotide binding protein, alpha q polypeptide)
- Gnb1 (guanine nucleotide binding protein (G protein), beta 1)
- Gng2 (guanine nucleotide binding protein (G protein), gamma 2)
- Hrh1 (histamine receptor H1)
- Itpr1 (inositol 1,4,5-trisphosphate receptor 1)
- Nfkb1 (nuclear factor of kappa light polypeptide gene enhancer in B cells 1, p105)
- Plcb1 (phospholipase C, beta 1)
- Prkcb (protein kinase C, beta)
